ZNF792 (zinc finger protein 792)
Homo sapiens, ChEA3 tissue library, liver

Content: genes co-expressed with the factor in samples of this tissue

Co-expressed genes (300):
ZNF625, ZNF28, STARD3NL, ZFP82, RP11-255H23.2, ZNF543, BARD1, ZNF737, ZNF93, MAPK1, MYLIP, ANXA2R, ZBTB34, SUSD1, ZNF551, ZNF286A, ANKRD27, RAB39B, STK26, RP11-705C15.2, ZNF430, CELF2, ZNF14, ZNF611, NEDD1,
LY75, DCP2, CDC14A, ZNF711, TOX, CTD-2525I3.8, ZNF468, WDFY1, ZNF813, CRKL, ZNF124, MTMR8, SLC39A10, ZNF607, STK17A, ZBED4, BIN2P1, MCTP2, RNF6, BBS12, PWWP2A, INPP5D, FAR2, IGF2BP3, ZNF85,
CEP170P1, PRKCQ, ZNF730, CPAP, STK4, CEP135, AGTPBP1, PDE7A, C18orf54, STAM, TSGA10, NOL4L, CASP3, IGF2BP1, LNPEP, ZNF518B, TET1, ZNF626, CTD-2561J22.2, B4GALT6, ZNF614, ZNF701, RAB3D, ZNF525, TLN1,
RP11-1252D15.1, BRWD3, CHD9, G3BP2, ZNF724, XKR6, IL12RB2, IRAG2, INPP4A, ARID3B, SEPTIN7, ZSCAN12, ITPRIPL1, UTRN, PPP1R12A, ZNF845, HMGN4, PIK3CG, RAB8B, ZNF71, USP28, PIKFYVE, EXOC2, PLEKHA8, SANBR,
DNAJB14, ST8SIA6, ZNF43, MCPH1, MEX3C, SNAI3, GPR18, CDKN2AIP, RNF216, ZNF772, ARRB1, PACC1, SACM1L, SMARCA5, ZNF714, PDCD6IPP2, TRGV9, IL23R, CEP350, SHLD1, FTH1P22, ENPP7P12, ARHGEF3, RNF8, METTL9,
ZFP30, CD244, MGAT4A, DCAF7, ZNF184, MTMR2, MTF2, IKZF1, RESF1, ELMO2, ACTR8, INPP5F, YWHAZ, ADD3, PTPN22, AFF2, PTPN7, SPIN4, LRBA, N4BP2, STK17B, ACTR3, CTC-432M15.3, CYRIB, ZNF816,
RP11-23E10.4, TAS2R31, SIGLEC17P, ARL6IP6, SASS6, ZDHHC20, ZNF600, PLAG1, KDM5A, ZIK1, SCML2, NRAS, ZNF702P, PDCD4, LINGO2, CD160, STXBP5, MOB1A, PPP3CC, VPS8, PYHIN1, CENPI, GMCL1, PTPN4, BUB3,
TMSB4X, ZNF671, RGS9BP, G2E3, TC2N, RFX3, CD69, TMEM71, PAPOLG, CDKAL1, MYO9A, CTD-2331H12.8, RASGRP1, GS1-124K5.12, FOCAD, MACIR, SGO2, CTC-359D24.3, SMARCAL1, RP11-674I16.1, CTCF, KLHL11, SAMD3, MFNG, ZNF624,
TRAPPC10, RP11-293A21.2, GNPDA2, VANGL1, SETP12, PMAIP1, SENP1, SP4, IPO11, FGFR1OP2, MAML3, TRGV10, CD96, ZNF317, NLRC3, POMK, ITM2A, SBNO1, KDM4C, GPR174, GLG1, ZNF805, RPS6KA1, MSANTD3-TMEFF1, ZNF283,
UBE2Q2, BCR, ZNF74, RASA2, SP3, TGFBRAP1, EOMES, NDE1, ZNF484, GPD2, TAF1B, SPART, PRMT2, ZNF549, BCORP1, STAP1, HSDL1, GSTCD, RP11-144C15.2, BTBD6P1, IPCEF1, PDK3, DNM1L, TPM3, GNPTAB,
ZNF136, GRK6P1, SINHCAF, ZNF649, BEX4, RHOH, ZNF420, LCK, SYNRG, XPNPEP1, CTD-2320J21.1, ATP8A1, WDSUB1, TESPA1, PRKCB, MYBL1, TOMM20P2, ERC2, SPTY2D1, APAF1, SF3B1, ZNF426, MBD5, TBC1D31, ATAD2B,
SMARCAD1, ZNF738, ZNF765, USP51, CTD-3138B18.4, CLCN3, JARID2, C4orf46, NEIL3, COLQ, AP3B1, RP11-548K12.5, PRKCH, SASH3, PTGDR, ZNF486, RP11-23J18.1, RAC2, MLLT3, FASLG, KLRF1, PARPBP, OSBPL8, GLCCI1, GALNT8
